r10 part of vagal motor nucleus
Mus musculus (genes given as human orthologs), Harmonizome dataset Allen Brain Atlas Adult Mouse Brain Tissue Gene Expression Profiles

Set type: tissue
Association: gene-tissue associations by differential expression of gene across tissues
Measurement: gene expression by in situ hybridization

High expression (1267):
SKP2, TAS2R4, SLC18A3, PREPL, CSNK1D, ANXA2, FAIM, CEP290, NANOS3, ENY2, PSMA6, PLAA, RABAC1, GPATCH2L, USP5, ANKRD35, B4GALNT3, MSN, CLYBL, C1orf53, GATAD1, LOC101928991, FNDC4, SLC71A1, STK38L,
HYPK, ADAMTSL2, SYNC, NOX3, GYG1, PPIL1, UTS2B, LAYN, PSMD13, SUSD2, DDX49, UBFD1, VIT, IFT46, AGBL1, DPYSL3, PTF1A, ATP9B, KIF3A, A4GALT, CRK, GGA2, TRIM16, RNF20, METTL26,
TOM1L2, DNAJB7, NLRP3, MCTS1, SLC6A15, CPT1A, LRIF1, COLGALT2, SEL1L, HSPB1, ITGB1, IDH1, PRDX6, ATG12, KRT32, ACLY, POGLUT1, F7, MGAT4A, AZIN2, ZNF91, C2CD2, MTOR, LRP2, CYB5R1,
TSPYL5, MCAM, DENND3, COPS5, VDAC3, ENSA, NANOS2, MYOM2, KLC4, PCGF3, ACADS, MMP27, OAT, PHOX2B, DNAI2, ATP5MK, GALNT15, LOC100132146, XCL1, LGALS1, C5AR1, AHNAK2, KXD1, CLASP1, DNAJC25,
RHAG, EIF1B, MAP2K2, FARSB, UBXN11, NFYB, LIFR, IRAK4, NME2, SPDL1, COQ6, SLC5A7, IDO1, DTNBP1, MRPL19, RUNX1, PGD, CST11, SLCO6A1, CDA, ILRUN, RPL7A, ANO10, NCAPH2, UTP14A,
MTBP, RERE, BRMS1L, ATP6V1A, COPA, CXCL3, COPS3, VSX2, VPS41, TMEM43, TMEM87B, CCDC178, PTPN18, BRDT, HNF1B, STAT3, ETNK2, KDM2A, ACADM, TCEANC2, STX7, SLC25A17, PROS1, IFT70A, PIRT,
ADGRF1, UBXN7, GPR171, DNAI3, LGALS8, POMGNT2, CDK5RAP1, SLC5A1, GAL, IER3IP1, BEAN1, PPT1, CYBC1, LRRC14, HEXIM1, DHDDS, PGF, PPIP5K2, CCDC13, HS1BP3, PNPLA7, ZFX, ORC2, OSTC, BACE1,
ATG4B, PCYT1A, HOXA3, DRC2, TYR, MORC3, RET, KIF1A, ADAMTS20, CNR2, HADHA, ZNF648, CNTRL, AFF3, PRUNE2, TTC39A, SGPL1, OPHN1, IZUMO1R, NSDHL, PTDSS1, PFKFB3, DRC10, FUT4, ANKRD55,
MEP1B, MAPK3, ATP1B4, CLCN5, PNPT1, COP1, HDAC2, SRP14, CIAPIN1, CDKN2D, USP14, LRRC8E, NAP1L5, BMPR1B, MFAP3L, MMAA, SMG6, AGO2, CD109, AXDND1, CARD19, NPLOC4, AIFM2, ZNF688, TDRD7,
SEMA3D, DCPS, CFAP221, DHX29, PBRM1, FLOT2, LIG3, KCNJ14, FBXL17, SACK1E, MYB, ZNF438, PDCD11, EXOC5, CALCB, LNPEP, CDC14A, ENDOG, PDE7A, TAGLN2, LOC728392, TUBB1, DTNA, HIF1AN, CENPP,
SLC10A4, NDUFA7, ABCC8, IFT54, RBMS3, SLC26A1, CYP51A1, AMN1, GNS, DHRS1, SNX32, PIP4P2, GPSM3, TTLL6, CFAP157, NEK7, AGTPBP1, TXNRD3, SERPINA3, BTBD1, CFAP69, CUL9, CCAR1, TYK2, LIMS2,
ATG16L1, BCAM, SCG3, TXNL4B, GLYR1, IMPA1, H1-8, UROS, UBXN10, PPM1H, SYN3, SPEN, GRSF1, COQ3, DFFA, PTAFR, RHOA, ZMYND8, YWHAZ, MAFG, FOXI1, LMF1, USP7, ACP1, KLHL18,
NDRG2, SEMA6D, PKNOX1, RBM3, RPAP1, SEC61G, CFAP36, RPL15, BMPER, ELP3, SLC38A12, CRKL, MDC1, LNPK, TBX6, HSPB6, VPS37B, LSM14B, POLR1C, SCRIB, ASAH2, UBA2, MAP4K2, ITFG2, NUCB1,
HDHD3, WNT7A, LAX1, ODAD3, NUDT12, OXA1L, PPP1CA, MAP4K5, CAMTA1, STX8, SREBF2, CD81, TMEM216, SEC23A, AGTR2, DAPK3, FGF20, TBL1X, SNX14, LOC101929469, RUFY4, ZSWIM2, BMP5, CHODL, CLTA,
TYW1, BPHL, WDFY2, NAA10, NHS, KLHL9, MARK4, CFDP1, EXOG, MIMS1, SLC8B1, SCEL, ZNF32, GSTO1, GPAT4, MAPRE3, IDUA, WDR74, PINX1, ABCC2, PTPRT, PIK3CB, NSMCE4A, ARL6, GJA8,
BMX, DNMT3B, SYNJ2BP, GIMAP4, PANK4, CNMD, NDUFAF1, PPP2R1B, TAF11, LMX1A, AKNA, PGAM1, NCCRP1, NCBP2, UBE4B, LRP1B, MFSD12, C10orf88, PRPH, SLC9D1, MPP4, FBXO42, COX6B1, NRF1, HAUS1,
CSNK1G3, ODAD2, UNC93A, SLC16A5, SLC4A8, ELAC2, MLANA, TRAPPC5, NINJ1, PCBD1, RAB6B, CDC5L, REEP1, ALOX12, CLTC, TRAF3, TMEM250, NCOA4, CLIC5, PFN1, PTGS1, ISOC1, S100A10, C18orf32, PSMD12,
RALGAPB, FAM217B, PRDM14, IHO1, SLC35A3, LGI3, GLT1D1, ZNHIT1, DRG1, SGCZ, SDHD, EIF3D, MMP23B, ABCA7, CAPRIN1, G3BP2, MED18, SKAP1, SFMBT2, AOC2, PLIN2, LRSAM1, EIF2S3, CUL4B, HSF4,
MICU2, UCK1, ZC2HC1A, SLC7A1, PNPLA6, CCR6, LRRC8C, SOD1, ACTR10, TRAPPC11, MPZ, CREBRF, ONECUT2, MVD, SPOPL, PGM1, PTK7, PTX4, BACH2, SPRR1A, DBH, TBC1D9B, PCSK7, PIGT, IL20RA,
KCTD10, RB1CC1, REX1BD, SMIM1, ATG5, NUDT18, SLC68A1, SPATC1L, FGF1, SNRPD3, FAM234A, USP54, BICD1, PARN, TGIF2LX, COPS6, ATP6V1G1, LIM2, RAD50, WWP1, GFER, SGO2, CORO2A, SIX6, HOXC6,
GPR150, ALX1, HOXB4, CRADD, TM6SF1, PTPN20, TTC23, ANKS1A, TFRC, ESPL1, DNAJA1, SLC25A46, FAM217A, COL5A3, MIP, NDUFA10, DENR, ETHE1, TRAPPC3, SPCS2, LEPROT, RNF103, HPS3, CHMP2A, LIMS1,
EHD4, STARD4, HOXA4, IDH3G, GOLPH3L, ACADL, GFRA3, KRT28, GCNT2, MRPL54, SNX6, PPIA, LONP2, DEGS1, GPR75, HSF2, ZNF750, ARFGEF2, HTRA1, NAE1, ASXL1, ZNF474, LEPROTL1, SGPP1, LRRC34,
CC2D1B, F9, ZNF296, BAZ2B, RPS19BP1, AIF1, LFNG, TMCO1, XK, TBC1D21, MICAL1, MAB21L2, AKAP6, CTDSPL, ASCC1, PACRG, JAK1, SYT8, RPS2, STAT2, SNX29, TSPAN3, PSENEN, TXNRD1, SC5D,
DQX1, TMPRSS11F, PSMC6, KCNA5, TNS2, ZC3H6, PM20D2, TPPP3, P2RX6, SH2D1B, CCNDBP1, ARFGEF1, AK3, SULT4A1, TAGLN3, VWA8, GSTM4, SNX5, CNN3, RFC3, TARS2, CDS2, ALDH1B1, HARS1, MGAM,
MED8, CDKN2B, LMBRD2, LRRC10B, DRC9, ARF4, NFATC2IP, TMIGD1, CLDND1, HIRA, CD55, KLHL14, TCF19, SCN9A, LPAR3, URGCP, OPRL1, CLU, SNRNP35, CAPN1, CTTN, HYAL2, PTOV1, PPP1R3F, FIMP1,
DDX10, PDK4, MSRB3, FLII, UHMK1, RTL8C, MSTO1, EBF2, TROAP, TMEM35A, GABRA6, RNF41, PPIL6, BLM, PAN2, OPN4, UFD1, UIMC1, C19orf44, ZNF516, LCMT2, SNX22, PTPRA, IKZF2, INSIG1,
TRAPPC1, ARL2, MSMO1, ZDHHC2, GSPT2, ARHGAP42, LRFN4, STK32A, TRIM26, UTP15, ZNF786, ARMC6, M6PR, CAPG, ZC3HAV1L, PAM16, TMEM114, SLC29A4, USP8, VPS26C, ITPR3, TPP2, ABT1, GOT2, CREB1,
CLCA4, CYP17A1, LRRC14B, CSPP1, NUDCD1, SUN2, STMN2, ANKRD28, NR1I3, SPTA1, NUS1, FOXD3, ELMOD3, PREB, RGS9BP, CEP57, TRMT112, FAM124A, NDUFS8, TRPM5, COMMD9, UBA1, UBAP1, PLEKHM1, FPGT,
IRF9, ZFYVE9, PALM3, PDCL3, B4GALT5, IPO8, MYRFL, VEGFB, UBR4, BCHE, NYAP2, EHD3, AVL9, MANBAL, SNX3, SUPT3H, SLC22A13, HOXC4, RBM19, TSSC4, LMAN2, CHRNA3, ZNF217, PCBP3, CNGB3,
FLI1, SEMA6A, PIGK, BSCL2, CEACAM1, PRMT7, B3GAT3, NOX1, G0S2, STX2, TRAF3IP3, CDC14B, CASC3, STIP1, NDUFS1, FECH, GPRIN2, CEP120, SLC38A9, DHRS13, GAB2, WDR45, RBM44, FIGLA, CIAO1,
RECQL5, MRPL45, DHX57, KCNJ8, SLC12A7, INTS8, UTP3, PSMD1, SEC24A, ZNF354B, ARID5B, ZBTB21, NKIRAS1, GTSE1, MICOS10, BANF2, DTD1, PDGFD, GRB2, TMCC2, ANXA5, SRD5A3, LSM12, ENO4, ATE1,
DYNC1H1, NDUFB4, CCDC177, SCTR, TSHB, TAF2, RAB7B, PAG1, ITGA3, PALB2, NKAIN3, IQCF5, TMEM185A, APMAP, MAPRE1, UTS2, HOXB5, FGF13, NDUFAF8, ADGRG4, KANK1, C8B, ATG2A, GPX1, GCNT3,
GMPPB, GNAZ, HMGA1, HOXA2, DRAP1, BCAT2, KRT35, APEH, PIK3R5, UNCX, CNDP1, REM1, WDR27, KIZ, MDGA1, TAF13, MRPS18A, IGDCC4, SH2B2, GPER1, CD300LG, MAD1L1, RHCG, ZFP1, PPP2R2B,
POLDIP2, DENND5A, DBNL, DCAF4, EDIL3, LPIN1, HELT, YIPF1, ALDOA, BECN1, NPHP4, UBE2Z, VDR, BPNT2, MNX1, HPRT1, MCF2, ATRAID, PSEN1, DNAJA2, RPS28, NOL10, BLMH, IMPDH1, CD48,
NFAM1, ATP2C2, CHLSN, AKR1B1, MBD2, MED4, TMTC1, GNG12, A2M, SPATA20, BSDC1, STK4, LRP11, CRAT, GAB3, PLOD1, ALKBH2, OR51S1, ERN2, NFIA, ESF1, ZNRD2, CRIPT, SMAD1, PDE12,
GPR62, UBE2E2, WIF1, CLCN6, UBE2V1, WDR89, TSLIG1, AOPEP, MPP1, PCGF5, GPR152, KLHDC2, GREB1L, CDC42BPB, CIMAP1A, SLC35F3, PYGO2, BLOC1S1, MAN1B1, BTG4, MARCHF8, RYK, CKLF, ZBBX, TSC22D2,
NOP53, KANSL2, ZC3H12C, ATIC, FABP5, HLX, ZFP2, GNAI3, NUDCD3, ABHD8, PARPBP, KLKB1, CABYR, MPDZ, MTHFR, CNGA4, SMIM23, WDHD1, AARS1, NUP133, FADS3, B3GNT4, FRS3, SFN, GSR,
YIF1B, NYAP1, ADAM19, DPYSL5, ANO6, LRRIQ4, ZNF76, WWOX, HCN3, ABCA5, LETM1, CFAP100, AK9, SCOC, C20orf173, AQP5, BOC, ACSL3, ACOT8, GPX3, STARD13, PPP1R14B, APC2, LMO2, CCSER2,
TNFSF8, TRAP1, IHH, OGDH, LTO1, EEF1D, TEFM, FSD1, UXT, LHX4, CEP126, IFT52, PELI3, ZNF652, DPH7, TM4SF1, TAF12, SYPL2, KLHL25, ALOXE3, CEP162, ELMO3, MICB, INSL6, CCDC47,
ELF4, RNF38, RALGPS1, ITGA11, TMEM242, ANTKMT, PAK2, JKAMP, GTF2F1, LETMD1, OR10C1, NAA80, VSIG10L, THUMPD2, MAPK14, ZNF773, CAPN3, ESYT1, RNF215, AP5S1, DIPK1A, FGFR1, ZMYM4, SLIT2, SACK1H,
RSPO2, CAST, USF3, TMF1, TRAPPC4, TTC34, MMUT, VAPB, CREG2, GGA3, TBX10, RPL23, NPC1L1, TFAP2A, TSR3, PLXNB3, COG7, ALOX5, STAP1, IQCH, NDOR1, STX1B, BRF2, TMEM230, BCL6B,
NEURL3, KCNG1, TTC39B, NAA50, GRK2, SLC45A1, KCTD8, KLHL34, NDUFB8, NFAT5, PRKRA, APCS, SLC35E3, PDCD6IP, MSL1, MAP2K4, PSMB6, HOXB6, ADD2, AP1G2, PDCL, SLC34A1, HEXA, RNASEH2B, ADRA1D,
DRC7, SNRPD2, KCNJ16, CMIP, CCDC57, HOXB2, CENPL, ACSS3, TEDC1, CYSLTR1, ZNF503, IL17RC, FEZ1, EIF4A3, COX7B, SLC6A16, RHOQ, IMMP2L, SEMA4F, C1QTNF9B, PTPN14, SQLE, ACSL5, ZFAND5, SRPRB,
ARF5, ARID1A, RTCB, RARRES1, CBFB, TBP, KIRREL2, TXN2, EMD, MVK, CD46, SLC25A31, ZFP36L2, TRAPPC8, MORN4, C1orf159, LRRC49, SOX12, CASS4, NOL3, ZFHX4, USP9X, AFG1L, ZMAT3, PLA2G6,
GMPPA, TDRP, MEPE, PLIN1, HDAC6, KIAA2013, MYH7, IL6ST, RPL12, FHIT, FAM170A, EEF1E1, SURF1, PID1, SIGLEC9, AHNAK, PFDN1, BIN3, A3GALT2, MTREX, SLC6A2, RYR3, TEX44, GLDN, SLC38A4,
DYNC1I1, GPT2, TNFAIP6, MTF2, PSME4, DNAH6, EIF4A1, RPS19, BCAT1, CYP11A1, ZNF235, TSHZ2, NTRK3, NDUFA8, SLC2A4, LAD1, HTT, FBXO27, UTF1, OLFM2, KCNE2, PLAAT1, EPPIN, SLC35B3, SH2D1A,
SLC9B2, SNAP91, CDH1, MOV10L1, FBXO44, EEF2KMT, TMPRSS5, XYLT2, CAPN2, ATP6V1H, SLC35F2, GTF2H4, IFT122, DNASE1L1, PDCD10, CIB4, SMIM12, THOC2, HUNK, CPA6, KDELR2, MYOF, MGA, BIRC5, SRR,
MPND, BLTP3A, NDUFA6, IL6, RLIG1, RPGRIP1L, NDUFAF2, BCORL1, MYEF2, AKR1C3, PQBP1, FMC1, ISG20L2, ATMIN, HCN1, PLD5, DLC1, CAMSAP3, CUL4A, EYA2, URM1, HNRNPUL2, ZDHHC3, HPN, CASQ1,
BTK, BDP1, EDEM1, FAM120A, XKR5, DHRS7C, SYCE1, TOMM40L, OR52H1, ZDHHC21, ASB11, FBXO28, MORC2, NFIC, EPB41L3, TSPO, SERINC3, LYPD4, SLC2A9, EGLN3, SOS2, GKN2, TMEM62, PEX11B, UBASH3A,
PDGFA, UGCG, TBC1D31, MRRF, CEP68, CBX8, BTBD7, NDUFA1, LCN6, MCM4, RTRAF, MAGEE2, CYTIP, NR1H2, SLC38A2, IRF1, TNFRSF13B, STRAP, EPS15L1, PRXL2B, OTP, CACYBP, ARB2A, HCRTR2, DDX20,
PI15, KLHL15, TCFL5, OR52D1, SRPRA, RPL8, ZNF208, NDUFB6, UPF3A, PRDM10, ADRM1, ERICH3, SCNN1G, FCF1, GOLGA7B, OSGEPL1, RPS6KL1

Low expression (345):
CCDC110, ZFAND6, CAND2, CARS1, ASPH, ECHDC1, B3GNT3, MMADHC, FAM167B, WDR45B, GAL3ST1, CXXC1, NXT1, RCE1, IP6K3, DCAKD, UBE2I, VCF1, AZGP1, BHLHE23, PLSCR1, EIF4E3, DENND1C, CWC27, CCDC198,
LEMD2, SLC25A41, IKBIP, ING2, CD7, C1RL, WDR43, TMEM71, OR10V1, DNMT3L, TERT, CD63, NOL4L, PWWP2B, MPRIP, PLCL2, FBXO43, IDNK, ANXA13, FCRLA, ZNF287, MUC20, MDFI, ZGRF1, CFAP95,
CALHM2, SCLY, PRR14L, ZNF275, MAD2L1BP, AEBP2, JPH2, LRRC2, MMP12, APIP, RBM12, PTPRN2, CRIP3, DHX32, MED13L, PLCH2, F3, GULP1, CA13, ARFGAP1, TMEM168, TRIT1, SS18L2, CD86, KY,
RBM45, DCLK1, PM20D1, ADRA2C, TBC1D16, BRK1, NARF, UPB1, LTV1, CPN1, GAPVD1, IQGAP3, MCCC2, IQCC, CHAF1A, GGA1, SPRED1, PCDHB15, MTA2, ARMCX1, SH3D19, CNIH4, TEX35, DHX34, ERI2,
LOC100506944, NDUFAF3, MTG2, DNAJB11, B3GAT1, TAOK1, FAM13C, MAF1, INTS4, BORA, USP2, INCA1, TMEM161B, SH3BP2, VSIG4, DDX21, SERPINA6, PIWIL1, ARFGAP3, PHF14, UBE2D3, G6PC1, KLHL40, C17orf58, CCDC148,
CDKN1B, ZNF644, JDP2, COTL1, ACSS1, ALG8, ISCA1, MATR3, LPXN, GIN1, AASDH, DEF8, PHAF1, PLA2G2E, WDR26, MRPL30, MEF2D, RAD51D, GLI1, ZFP28, SETX, SMPD2, CTC1, SEC14L2, ZAP70,
DYNC2LI1, FKBP1A, PPL, FOXJ3, SSH1, GALNT2, FAT4, KCNK10, XRCC1, CUL3, FAM32A, TAFA3, WIPI1, USP20, SACK1G, MRPL16, PPP6R2, FTSJ1, NELFB, WDR37, NLRP6, ZNF169, PALM, C9orf78, HSBP1,
EIF4E, RASGEF1B, SIMC1, ROBO4, ACOT2, ZFP36, YPEL2, MRPS16, HLTF, WIPF2, WIPF1, BOD1, REV1, POLR1G, HEY2, NCEH1, FLCN, RRN3, B9D1, STIM1, RPAIN, AADAT, BORCS7, AVEN, SLAMF6,
COPE, SUZ12, KRT13, KCND3, BMP15, STAMBP, CIRBP, MTARC1, MSX2, RAP2A, RAMAC, ZNF473, BNIP2, CLTRN, UBE2M, EIF3I, TMEM167B, TIMMDC1, EPHA5, NPL, NONO, XPO6, KLF3, PEX10, NCBP3,
RPE, TMC3, LARP4B, ZHX2, THAP11, HSF5, VPS9D1, NINL, C1orf198, KBTBD7, SRRT, ZNF518B, ISL2, KIF3B, C6orf47, SIRT7, TRIM6, SLC27A5, SSTR4, RNF214, OR1N2, BBS9, ZBTB38, ARPC3, GRAMD1A,
OLFML3, TMEM174, LIPN, XCR1, MAGI2, FGG, COL13A1, MPG, RSPH6A, MIF4GD, CDK12, ALAS1, IGFBP4, HAUS5, EFHB, KCNC1, GPR162, RNFT1, SFI1, XRCC6, TTN, MFGE8, CLCC1, GDF1, ALKBH8,
CORT, TSNAXIP1, OBSCN, PHF5A, TEX13A, COG2, TMT1B, KRIT1, PTP4A1, SPATA6, RBM28, CTSF, FERD3L, CASTOR1, COMMD3, SMAD7, TFEB, RNF126, SUGCT, SLC39A13, DGAT1, RFX1, SNRNP70, FAM171A2, OLR1,
GGCT, ANKDD1B, ST6GALNAC1, LTB4R, KCNK5, UBP1, PRXL2A, FGA, FOXP4, SELENOS, HRAS, PITPNM1, NHERF1, SALL1, TBCCD1, TM4SF5, KIAA1191, DCAF13, RBM8A, TAS2R14, DNASE2B, RNF122, DUSP5, C6orf62, HLA-A,
AIRIM, ZNF692, ANKRD40, MYO5C, ANKS1B, EDARADD, HOXB1, CDC42SE2, PLEKHF1, B9D2, MAT2A, PEX3, TOGARAM2, DLG4, RAD51B, CORO1B, IGFBP2, CTDSPL2, GOPC, RIN1
